pericardial cavity
Danio rerio, ZFIN single-gene phenotypes, by affected structure or process

Anatomical space in which the heart is located and is surrounded by the pericardium.

Identifier: ZFA:0001655
Synonyms: thoracic cavity
Parent terms: is a anatomical entity; is a anatomical space; part of coelom; part of pericardial region
Aspect: zebrafish anatomy

Genes whose perturbation gives this phenotype (22):
- acvr1l (activin A receptor, type 1 like): (increased size) acvr1l<tm110b/tm110b> (TU) ZDB-PUB-010306-5
- adrb2b (adrenoceptor beta 2, surface b): (increased size) WT + MO2-adrb2b ZDB-PUB-110517-4
- alcama (activated leukocyte cell adhesion molecule a): (increased size) WT + MO1-alcama + MO1-tp53 ZDB-PUB-090106-20
- ambra1a (autophagy and beclin 1 regulator 1a): (increased size) AB + MO1-ambra1a ZDB-PUB-200426-25; (hemorrhagic) AB + MO1-ambra1a ZDB-PUB-200426-25
- ccm2l (CCM2 like scaffold protein): (increased size) la116Tg + MO3-ccm2l ZDB-PUB-151106-1
- cemip2 (cell migration inducing hyaluronidase 2): (edematous) cemip2<sk38/sk38> ZDB-PUB-110914-2
- cldnb (claudin b): (edematous) WT + MO1-cldnb ZDB-PUB-130211-14
- eif3ba (eukaryotic translation initiation factor 3, subunit Ba): (edematous) eif3ba<la024215Tg/la024215Tg> ZDB-PUB-130710-52
- esco2 (establishment of sister chromatid cohesion N-acetyltransferase 2): (edematous) WT + MO1-esco2 ZDB-PUB-131112-2; (edematous) esco2<hi2865Tg/hi2865Tg> ZDB-PUB-131112-2
- golgb1 (golgin B1): (bone mineralization process quality) golgb1<sa11389/sa11389> ZDB-PUB-171103-13
- klhl31 (kelch like family member 31): (edematous) s883Tg + MO1-klhl31 ZDB-PUB-090310-18
- mapk1 (mitogen-activated protein kinase 1): (edematous) WT + MO1-mapk1 ZDB-PUB-080610-3
- mapk3 (mitogen-activated protein kinase 3): (edematous) WT + MO3-mapk3 ZDB-PUB-080610-3
- neu1 (neuraminidase 1): (edematous) neu1<zf3377/zf3377> (RW) ZDB-PUB-200721-3
- nkx2-5 (NK2 homeobox 5): (edematous) nkx2.5<vu179/vu179> ZDB-PUB-130919-2
- pals1a (protein associated with LIN7 1, MAGUK p55 family member a): (increased size) pals1a<m520/m520> ZDB-PUB-081217-5
- rtn4b (reticulon 4b): (inflated) WT + MO2-rtn4b ZDB-PUB-140513-98
- slc8a1a (solute carrier family 8 member 1a): (edematous) slc8a1a<zf3602/zf3602> ZDB-PUB-200711-10
- tab2 (TGF-beta activated kinase 1 (MAP3K7) binding protein 2): (increased size) AB + MO1-tab2 ZDB-PUB-100525-18
- tert (telomerase reverse transcriptase): (edematous) tert<hu3430/hu3430> ZDB-PUB-130709-19
- tpo (thyroid peroxidase): (erythematous) tpo<zf3605/zf3605> (TU) ZDB-PUB-220405-2
- vezf1b (vascular endothelial zinc finger 1b): (increased area) WT + MO3-vezf1b ZDB-PUB-200109-4
